microRNA set: antigen processing and presentation of endogenous peptide antigen via MHC class I via ER pathway, TAP-dependent (GO:0002485)
Species: Homo sapiens
Database: miEAA, GO Annotations indirect mature

microRNAs (37):
- hsa-miR-124-3p
- hsa-miR-1249-5p
- hsa-miR-139-3p
- hsa-miR-148a-3p
- hsa-miR-148b-3p
- hsa-miR-149-3p
- hsa-miR-152-3p
- hsa-miR-183-5p
- hsa-miR-2110
- hsa-miR-218-5p
- hsa-miR-3175
- hsa-miR-3672
- hsa-miR-450a-2-3p
- hsa-miR-4510
- hsa-miR-4524a-3p
- hsa-miR-4534
- hsa-miR-4670-3p
- hsa-miR-4728-5p
- hsa-miR-4756-3p
- hsa-miR-509-3p
- hsa-miR-6127
- hsa-miR-6129
- hsa-miR-6130
- hsa-miR-6133
- hsa-miR-615-3p
- hsa-miR-6785-5p
- hsa-miR-6797-5p
- hsa-miR-6810-5p
- hsa-miR-6825-5p
- hsa-miR-6854-5p
- hsa-miR-6857-5p
- hsa-miR-6864-3p
- hsa-miR-6883-5p
- hsa-miR-767-5p
- hsa-miR-8060
- hsa-miR-8082
- hsa-miR-9-5p
